Organism: Candida albicans SC5314
Source: Gene Ontology annotations
Aspect: cellular component
Evidence codes: IBA biological aspect of ancestor; IEA electronic annotation

Genes annotated directly (4):
- CAALFM_C105490CA (uncharacterized protein): part of, IBA
- CAALFM_C111760CA (uncharacterized protein): part of, IEA; IBA
- CAALFM_CR03530WA (uncharacterized protein): part of, IBA
- CAALFM_CR07370WA (uncharacterized protein): part of, IEA

GO term: MICOS complex
Mitochondrial inner membrane complex involved in maintenance of crista junctions, inner membrane architecture, and formation of contact sites to the outer membrane. In Saccharomyces cerevisiae the complex has six subunits: MIC10, MIC12, MIC19, MIC26, MIC27, and MIC60.
Identifier: GO:0061617
Synonyms: Fcj1 complex; MINOS complex; mitochondrial contact site and cristae organizing system; MitOS complex
Parent terms: is a inner mitochondrial membrane protein complex
